GO term: neuronal signal transduction
Species: Caenorhabditis elegans
Database: Gene Ontology annotations
Description: The process in which an activated neuronal cell receptor conveys information down a signaling pathway, resulting in a change in the function or state of a cell. This process may be intracellular or intercellular.
Identifier: GO:0023041
Parent terms: is a signal transduction
Aspect: biological process
Evidence codes: IBA biological aspect of ancestor; IC inferred by curator; IEA electronic annotation; IGI genetic interaction; IMP mutant phenotype

Genes annotated directly (5):
- cwp-5 (Coexpressed With Polycystins): involved in, IGI with lov-1 PMID:20223935; IGI with pkd-2 PMID:20223935
- maco-1 (Macoilin): involved in, IMP PMID:21589894; IEA; IBA
- nphp-1 (Nephrocystin-1-like protein): involved in, IC PMID:15817158
- nphp-4 (uncharacterized protein): involved in, IC PMID:15817158
- pkd-2 (Polycystin-2): involved in, IC PMID:15817158
